MZ in retrosplenial cortex
Homo sapiens, Harmonizome dataset Allen Brain Atlas Prenatal Human Brain Tissue Gene Expression Profiles

Set type: tissue
Association: gene-tissue associations by differential expression of gene across tissues
Measurement: gene expression by microarray

High expression (991):
THPO, FMNL3, OR10H5, KRTAP15-1, NLRP11, NFKBID, ATAD3C, UGT2A1, IL36RN, MCEMP1, CES3, LOC100131532, EIF3LP3, ZBED10P, LOC100289290, LEF1-AS1, ZNF880, OR8G2P, KCNK12, TSHZ2, PCDHB6, FBXL6, SPEG, PDX1, SNX15,
FBRS, SHC3, C1QL4, CCNB1IP1, CTRB2, FGF22, PCDHB19P, IRAK2, PRSS35, PNN, IDI2, OR10H3, DGAT2L6, DTX1, ABCA6, GARIN1A, GARIN2, ITPRIP, UFC1, TLX1NB, IL17D, GATAD2A, OMP, ACER1, RBBP8NL,
BCAM, ZC3H13, R3HDML, KRTAP4-1, KCTD14, SPACA3, GXYLT2, ARID5A, SLC27A1, PHC1, MAX, OR4A15, KRTAP9-8, LASP1, TSHR, SNHG29, CSN1S1, POLE, CITED2, ELANE, SPATA31J1, SPATA25, PRR35, PALD1, EEF1A1P32,
PRAMEF7, TBXT, ZNF750, ASAH2, TRPM8, FBRSL1, GPR132, KIF3B, MAMSTR, RPL3, RAB7B, MED7, MAZ, SLURP1, FAM9B, ZNF575, SSR2, DSG1, VN1R1, DAZ1, R3HDM4, IGBP1, APCDD1L, ZNF300, TBC1D17,
LOC284648, LOC114224, SRMS, NSMF, SORBS1, ZNF56P, CHMP4C, DIO2, PPP1R3C, MYOG, ATF7IP2, ANAPC1, SLFN12L, UBE2DNL, LYRM4, ZNF22-AS1, TCF23, TRIM54, AQP7P1, MS4A1, APOBEC4, SLC15A2, ZNF157, UQCRHP2, SAFB,
MSRA, IL5, FSCN3, FCSK, PTPN23, ZNF595, C5orf46, EIF3F, S100P, SDCCAG8, ABCG8, GMNC, LOC440311, ETV4, UBE2L3, MOS, C2CD4C, MMP7, EEF1A1P12, ZFTA, SLC28A3, RACK1, CD82, KRTAP19-8, SCP2D1,
DLX4, ZNF730, GLUL, ZNF714, IGHG2, IFI44L, ECSIT, PGAP6, SLC6A6, PPP1R16A, UPK2, ZNF962P, G6PD, ALX1, RFX4, FOXB1, EIF3L, POLR2A, ZNF66, ESM1, EEF2, LILRP2, BMP7, LOC389607, DLX3,
GCM1, NOP53, RAD52, PRR25, TP73, OR8B2, KLF4, PPBPP1, KRTAP5-7, LOC100131479, MEX3D, MOCS1, CLEC12A, ZNF737, FDXR, RPL23AP82, LTBP4, LOC644762, ZNF813, TMEM140, TMEM119, REG3G, SLC6A9, RPL3P2, TAF10,
RPL28, EIF3G, LINC02897, KLK2, LBX2-AS1, PLEC, HMGN5, OR10G2, C3orf49, TNC, OR5L2, ZNF85, ZNF43, C3orf36, SFTPA1, CYP11B1, OR5F1, LRRC31, NOL6, MTSS2, TLR9, SCRIB, SLC9A2, CFAP57, SLC26A1,
WTIP, EFHD1, TBC1D16, RHPN1, CSF1, CPO, LOC401021, ARHGAP42, BAALC, SLC6A16, BSPH1, LOC730110, EVL, SNHG8, WWC2-AS2, CIRBP-AS1, LMO7DN, OR52R1, PTPN11, LARGE2, TBX5, DNAH17, NCAN, MKNK2, MTNR1A,
SCG3, MUSK, AMFR, TTLL3, RNASE2CP, BEAN1, AGXT, CASTOR1, GNA11, DGKD, REG3A, LOC390282, ZNF208, EHF, DMWD, FAM124B, LOC441528, LCT, CTNND1, PIK3IP1, METAP1D, NKX2-8, TMEM120B, LINC00470, TMA7,
TNXB, BDNF-AS, SLC34A3, B3GNT6, CACNA1H, ZNF141, ZNF479, AOX1, FBF1, ZNF676, USF2, B4GALNT4, OR52L1, USP49, HSF1, DLGAP3, NACA, RBSN, ID3, CMTM4, TMEM86B, FABP4, TULP2, PPP1R12C, VAX2,
RPS29, ITGA5, LINC01278, CCNH, F3, MIB2, ZNF728, ZNF444, BMP3, CCRL2, OR4C45, ZNF429, DIP2B, ECT2L, YBX1, GINS1, PDGFRB, SCGB2B2, PACS2, MCCD1, DDT, LOC646513, OR10G7, ZNFX1, ZNF606,
HMGCS2, DPPA2, DUSP8, KIF12, UQCRBP1, LIME1, TIMM9, GJA9, MASP1, GPR137B, ZNF787, DOK6, PODN, LOC113230, TAS2R7, ZNF680, ZNF736, CXCL2, EFHD2, TGM7, ZFY, HTR3A, RNF126, ITGAE, LIPC,
ZNF117, LBX1, FOXQ1, MIF4GD, MIR9-1HG, XKR6, SLC38A11, C1QTNF4, UGT2B11, FRG2C, PABPC1L, HIGD1B, SERPINA6, ERGIC3, DOCK1, FOXI2, EPB42, ZNF862, TMEM273, RBCK1, SPO11, PLEKHG7, C4BPB, NKX2-5, C14orf132,
FUT3, PLA2G12B, EIF5B, AVP, VGLL3, MLXIPL, ZFAT, CTBP1, CDHR1, GATD1, ASB16, NANOS3, PRSS57, ELOF1, MMP28, SCT, ZNF431, CCDC9B, VWA7, SUMF2, NPIPB5, NPIPB8, ZNF319, LINC00608, PADI4,
PTDSS2, FBXW4, CACNA1I, AGT, ZNF626, ADGRF2P, STATH, COLCA1, DOK7, TRABD, SLFN5, ATP1A2, MAGEC3, RAP1GAP2, XDH, CYP20A1, ANHX, MPRIP, ST6GALNAC1, REG4, HDGF, ZNF91, KCNQ2, LOC439951, GZMB,
IRS2, EPHA5-AS1, OR1J4, PAQR6, SIX6, SYCE2, XAB2, RASSF10, HMX3, FAU, PSKH1, RAC3, MDM4, DUSP8P1, SYDE1, RHAG, RPS26P11, OR5B21, LINC01114, IRF9, ZNRF4, GPR31, GASK1A, LOC100128361, FAM107A,
HOGA1, PKN1, TMEM71, HSDL2-AS1, CXCL14, SHISA7, ACSM5, ZBED11, KRTAP5-1, RPL36AL, SOX6, AKT2, LRRC71, FAHD2B, FLJ36848, CIBAR1P2, SP2, KIAA1210, ARHGEF35, FAM162B, C20orf141, SCARF1, MYBPC3, OSCAR, LRP4,
PINLYP, EEF1G, TTR, HEYL, ETHE1, ZBTB7A, CDNF, ZNF317, TAPT1-AS1, BAALC-AS2, GPR4, TBC1D29P, CPLX2, LCE3B, RGS8, PIN4, CIB4, RPSAP52, PAX8-AS1, SRPX2, DNAJC5B, TNFRSF8, SFRP2, STK24, TRIM77,
RNF20, TP53INP2, INSL4, DVL1, ZNF843, GPAA1, LOC79160, LOC90246, RPL6, PKP2, FGF8, RPL22, HHLA1, AGBL2, PPP1R3G, CLCF1, RPS15, FTH1, MARCHF10, GZMM, SUCNR1, HAPLN1, NEURL1B, ZNF492, EGFL8,
CHFR, FAS, LAMB2P1, ZNF76, TRIM41, MACC1, PHETA2, RPL4, TSC2, LINGO4, TRAF7, ZNRF3, TNF, ALPG, BRK1, LENEP, PAX4, GARIN1B, PALM, TRAF3IP2-AS1, CIROZ, HNRNPA1P33, ACOT11, ST14, OTUD6A,
CELSR2, SYNPO, YPLR6490, USE1, NAT1, DND1, PURA, ZSCAN2, SLC39A8, SERPINF2, SH3RF3, ABCB1, RPL11, LRP3, TRIM40, SPATA31F3, B3GAT1-DT, CIMIP7, CDIPTOSP, IQCK, CYP19A1, SRPK3, KIF1C, CRYL1, CTAG2,
FZD7, ZNF223, TGFB3, SOHLH2, FAM194C, ZBTB47, CASKIN1, CYSLTR2, HAO2, IFI35, CDC42BPB, BAG6, ORMDL3, BNC1, SRSF6, CROCC, KRT80, LSMEM1, CCDC22, PDPR, CROCCP2, FAM234A, MSI1, CES2, SLC25A6,
ZNF99, MUC3A, ADORA2B, GID4, B4GALT2, HMX1, GP1BB, ADRB2, SBF1, KRTAP4-4, CYP3A43, SPATA24, OAF, ABHD17C, BBLN, C12orf71, VSTM2A, PAWR, NOA1, LOC100130264, RPL31, AMBN, BAAT, TMEM37, RIN2,
EIF4EBP2, OR2W5, CTSG, MAN2B1, SPRR2A, UNC5CL, PTRHD1, APLNR, PTCHD4, IGF2, MT1F, LOC284600, ZNF733P, LINC00687, DENND4B, NKAIN4, LEUTX, DNM1P35, ANKRD9, DMRTC2, STAB1, GNG5, CBLC, TBXAS1, IFI16,
CD79A, PPP1R1C, MSX1, LOC493754, LOC729680, OR7C2, MAGEB1, GJC2, CCDC150, OLFML1, RPL18, ZNF761, GPR37L1, ZNF853, PGC, BCL2L15, HNRNPA1, EXTL1, RCOR2, GGN, SLC10A7, CYP4F2, GFRAL, FOXS1, RANBP3L,
THBD, EBF2, RPS19, DLGAP1-AS2, SAMD4A, SEC14L1, HCN2, TM6SF2, ELOB, KLF14, DEFB1, S100A2, OR5K3, MYH3, CEACAM20, MSX2P1, RBBP4P1, FOXK1, CD3G, LOC100128398, HOPX, SSR4, HSD17B4, APOC4, WBP1,
WDTC1, CD300C, HIGD2A, MIR9-2HG, SAP18, KPNA5, SNAI3-AS1, LINC00839, FLJ13224, GPT, STRC, TMEM201, TIPE3, IGLON5, SOX30, GPER1, ZNF826P, PCBP2, SLC1A2, DDN, PRR21, ICAM1, AOC1, MYO5C, RAB43,
MFN2, CRIPTO, RPS5, CYP51A1, NALCN, SUN3, LINC00421, RLBP1, CZIB, HSPC081, MGA, SPRR1A, ZFAS1, NPIPA3, H1-7, PCSK4, PRB4, LINC00997, LOC100287704, OR10G8, HNRNPA1P35, SLCO6A1, COG2, CYB5R3, KCTD7,
UBOX5, OR8U1, GAB2, RPL23AP7, HDAC4, KRTAP5-4, CPA5, DUX4L3, GRID2, CHDH, IGF1R, CDAN1, TAF15, LOC346329, LOC653602, CD109, SUCO, KRT12, TNFSF10, CDC42EP4, TAF1, PRAP1, EEF1A2, CASP8, CAPN15,
PI4K2B, UBQLNL, RNF141, SLC25A47, MSX2, ZNF496, RPS10, LONRF2, DCAKD, RGR, PHLPP1, OAS2, GKN1, EBF4, CDC26, CALCRL, BNIP3, RPL17, GTF2IP1, TSGA10, BCL10, MYH2, GRHL1, ENKUR, ASPNAT,
BMP8B, OR51E1, TEX19, SNRPD2P1, ARRDC4, SOX18, FAM149A, ZNF213, SPINK7, HTR3C, LOC730098, CYB5D1, RGS5, GAB4, AMH, RPL10P1, DPH2, CSNK2B, CCDC97, RPL7A, FLYWCH2, LINC02914, HOXC5, USH1C, SGSM2,
SLC5A12, NPIPA5, HTR3D, LINC00319, RCSD1, ELOVL5, TNFRSF17, POLR2J, F2RL2, KCNV2, KCNH3, ANP32D, ZNF726, LRRC61, PFDN5, RPL13, PTGFR, SHANK3, TUFM, ST8SIA5, MT1A, ST6GALNAC4, UQCRB, ENTPD1, SERPINB9P1,
PLXNB1, LYN, FMO1, SOX7, SIGLEC11, LOC100131294, SFTPB, RPL26L1, FABP5P3, ERVV-1, VTN, LOC729173, TTC23, LOC100287430, ANKRD20A8P, OLFML2A, DDR2, SNX31, TTTY13, PABPC3, CLEC4M, BCAN, ERN2, AADAC, SLC49A4,
EEF1DP3, SPARCL1, ZCCHC14, IQCF6, TMEM45B, SRRM5, PGPEP1, NCR2, JAK3, FAM151B, MCF2L, LINC01551, DUX4L15, MCRIP1, HHIPL2, RSL1D1, RPS4Y1, ZBTB26, EIF1P3, DEFB123, VWA5B2, ZNF708, GH1, OR4K1, ZNF92,
CNGB1, POLR2J4, FLJ42393, OR4X1, ERP27, NPW, CFAP97D1, SHANK1, INA, LOC648987, TRIM14, RAB13, DNAAF8, LDHB, LINC00619, TRAF3, GNG4, REN, TRIM22, SOFU1, AZIN1, LSR, P2RY14, KCNJ2, ZNF107,
QKI, CSAG1, C19orf18, ITPRID2, IKZF5, CLEC3B, IHO1, TSR2, UNKL, REXO1, OR52H1, KRTAP5-8, DACT2, OR52N2, MAJIN, ACO1, IPO4, TBX3, OR1A2, CT62, RNF31, RHOJ, CT47B1, MRGPRE, RPS7,
OPLAH, KRT27, WDR13, LGALS13, UBA52, HOXA7, GGT2P, TCEANC2, CHIA, PPP4R3A, EXO5, MAP3K10, EPB41L4A-AS1, TDRD6, GLTPD2, TMEM191B, BOLA3, PKN2, DNM2, AIF1L, NABP2, ADAD1, RPS3, SPATA17, OXER1,
ZFP36L1, DENR, FAM228B, B3GAT1, L1TD1, MUC4, CYP4F8, SPART-AS1, CLDN19, PTGIR, LMOD1, IFT22, TAS2R4, DEPDC4, ARTN, LSM5

Low expression (598):
GRPEL1, PSMD7, C1S, CCDC137, P2RY11, CEP89, CCDC43, CLIP1, USP51, SLC35E3, PAFAH1B1, ZNF470, UBE4A, FAM177A1, C8orf48, SLC16A6, EPN1, PSMD1, C1orf74, ASB6, AGAP4, C11orf24, PARD6B, ACTR5, OTUB2,
SLC67A2, ATP2A3, SNAP29, EID1, TMIE, GNPDA1, SENP5, RALA, EDEM3, ATP6V1B2, CYLD, DISP1, INGX, CLN3, FLCN, ANKRD13A, DDX55, CHCHD4, ARL15, MYOT, USP27X, COA7, SLC16A6P1, EBAG9, ABCF3,
TIMM17A, SGTB, RNF19A, PPP1R2B, STAC, D2HGDH, CDR2, TMEM62, C1orf52, NT5C3A, FBXO36, EIF2B3, ATP13A3, VAPB, LYPLA1, RAB12, C17orf75, GNB5, EHBP1, WBP11, ABRAXAS2, FZD9, KIF18B, APP, MARCHF1,
TUBA4B, RETREG2, ETF1, PRKCQ, BMPR2, TMEM70, PICK1, FKTN, NOP16, SLC35A2, PI4K2A, SCO1, ZMYM6, HSP90AA1, RNF34, SNX16, MAP2K3, PPP2R2A, TMEM242, TAS2R41, KCNJ11, EEIG2, EXOC1, LYSMD4, DCAF8,
SRP72, PPP5C, STC2, TECPR1, ENTPD4, CDK7, CACNA2D4, AKAP13, NAMPT, SLC35B4, SSB, PTPRC, BRCC3, ZNF667, UBQLN2, DNAJC25, CLN6, MPZL1, PGK1, MINDY3, ZFP90, UBE2K, ATP2B1, ERCC4, TSFM,
C8orf76, PPM1A, ORC5, HSDL1, PGS1, PIK3R3, ERCC6L2-AS1, DHX36, NAPG, RLF, ARL8B, BCL3, NUDT10, RNF149, RNF222, FCMR, RPP14, PIGM, CHD8, TVP23C, CFAP206, MAT1A, GTF3C4, DDX28, SESN1,
SLC4A1AP, PNPLA8, BAZ1B, USP33, BRD4, BTBD10, WDSUB1, CDKN2AIP, NKIRAS1, USP14, IFT38, CD163L1, TIMM22, RPP38, CEMP1, SLC35B3, RETREG1, ZNF287, DMBX1, SBF1P1, CDADC1, CCNYL1, GRID2IP, KIAA0319L, DNAAF10,
CUL2, RIOK1, NAA20, STX11, DCLK3, TNP2, ZRANB2, MTF1, DHRS2, OSTN, KPNA1, ISG20L2, USP48, ANKRD17, PRPH2, P3H1, MRTFA, SSR4P1, LOC100287825, TRMT6, NDST2, TCEAL1, VMA12, GNPNAT1, ANXA2P1,
CDIN1, LRFN3, FH, PPP2R1B, SDC1, RAX, NXPE3, NSUN2, CCDC110, ALDH3A2, UTP14C, LOC441228, PCYOX1, LDAH, NCOR1, SANBR, TSC1, DYNC1LI1, CACYBP, MC1R, FABP1, TBC1D22A, CCDC51, ZNF174, SLC31A2,
BMS1P4, FECH, NCAPD3, C5orf24, SUPT7L, NEO1, LDHC, ATP1B3, ARHGEF11, GABARAPL1, USP13, CFHR5, CIART, VAT1, IPO11, RANBP17, TMEM92, VTI1A, MTERF2, C10orf88, CC2D2B, CNN1, FOXRED1, TCAF1, MALSU1,
PKIB, P4HA2, ZFP30, MTMR14, APOBEC3G, FAM174A, TNFAIP1, PLVAP, TMEM41B, NKX6-1, NUBPL, RPGRIP1L, CAP1, ATG12, APAF1, GRWD1, CBX1, LMBRD2, CADM3, SCN7A, SLC45A4, CPM, AGFG1, SRPRA, ARHGAP30,
ERO1A, ARMC9, UCK1, NSUN3, PDE5A, EMC3-AS1, POLD3, PFN4, CHCHD1, PRKAA2, RASGRF1, ZNF622, WBP11P1, GMPPB, TSLIG3A, WRAP73, PTPDC1, CCR7, ZNF484, CEP97, TGFA, TMEM102, ALKBH6, MRNIP, TERF1,
SEC23IP, B3GALNT1, DGAT2, RBAK, ACBD3, WDR91, KATNAL1, PAPLN, ZSCAN20, LOC389705, SLC27A6, CCDC91, CLTCL1, HEATR4, UBQLN1, SRP54, FNDC11, GBA1, EMC1, XXYLT1, MPHOSPH8, RXYLT1, PSMD2, CFAP20, TMEM139,
POM121B, CEP78, FKBP1A, GALE, CAMKK1, UPRT, SLC25A45, VCPKMT, MISO1, FHL5, LOC392264, ACTL7A, FYRD1, DDX1, ALKAL1, PRMT3, HBEGF, INO80D, HAS1, C1QTNF9B, TMEM185A, LINC03124, SLFNL1, PSPC1, TRUB2,
SALL4, TOR1A, UBAP2, USP6NL, GDPD1, SELENOI, SLC71A1, HPF1, PTCD2, LIG3, KLHL8, GOLGA8A, BNIP3L, TOR3A, MAN1B1, VPS13D, GOT1, SEC24A, PCMT1, TRIM25, FAHD1, NKX6-2, NOLC1, AP1S1, RRAGC,
DMD, ILDR2, TRIM51EP, DNAJC16, TP53BP1, NIPA2, ACY3, RPL32P3, PANK2, PRKCD, WDR25, FITM2, TTC4, DNAAF5, GLMN, VDAC2, SLC7A6, GUCA1A, TRAPPC1, DDX52, TTLL1, SLC15A4, COQ6, EXOC8, IFT27,
PUM1, SLCO1B7, TMPRSS9, ITFG1, YWHAH, SLC61A1, PGBD1, TSPYL5, COL23A1, OGFOD1, NPAS2, TBC1D8, ZC2HC1A, EPN3, LTBP2, LYPLAL1, USP4, KLHL23, VPS37C, CAPN12, NIPSNAP1, EMC9, SLC25A17, ARID3A, RAD17,
TCTA, SPANXA2-OT1, KCNA3, KDM4A, SUDS3, TIMM23, SLC25A21, SAE1, ZNF658, HTATIP2, RS1, GNE, BICD1, ZNF574, AICDA, YEATS2, CTAGE10P, MYL11, SOSTDC1, TTLL11, RRP7BP, LOC729732, ARK2N, IL22RA2, SLC22A10,
ZNF423, VDR, EXOG, CACUL1, ZC3H15, NCF1C, TMEM61, SMIM12, GJD3, TEC, CEACAM22P, PPP1R3E, ATL1, ZNF132, UCHL5, PMS2, SWI5, ACTL9, ZNHIT2, TCL1A, BLOC1S6, HYAL3, EID2, SLC20A1, SPANXD,
METTL13, LNP1, MLH3, ASRGL1, CERS6, SAMD8, RIC1, TSPYL4, DIPK1B, QSOX1, SLC9A1, NDUFAB1, ZNF613, ZMYM3, KCTD13, KDM4D, ORC2, SMYD3, DCDC2, VPS35, HYCC2, MRPL46, SREK1IP1, MDH1, FAF2,
UBA5, C5orf15, GLYATL1, ASB12, HINT3, TUFT1, TMEM161B, TTC19, LOC100294033, PATL2, APMAP, COG5, DDHD2, ZNF804A, UTP3, WNT5B, POC5, C9orf40, KICS2, KIAA0825, THEM4, PDK1, VAMP1, STRIP1, LIG4,
TM9SF3, RAPH1, ACAN, NLK, SPIN4, PEX14, PPIP5K2, TRIM32, RBM27, AFTPH, TMEM181, HCCS, DEF6, STAMBP, DZIP1L, SUSD5, SPIN1, SACM1L, YWHAQ, ZMYND19, SLC29A1, PPT2, INSIG2, AKIRIN1, ZNF564,
TMEM17, RBP5, KPNA3, UBE2R2, EDIL3, SEL1L, TRAPPC6B, ZNF527, ARSG, ANAPC13, FHDC1, MAPK8, ACTN3, FAM110C, PCDHB17P, MORC2, LCLAT1, SIAH2, SLC11A2, ZNF177, GOLGA2P5, POM121C, RDH13, SMCO2, PRPF4,
SELENOV, DRC10, RGPD4, FAABTP, FAM171A2, TAF1L, GLOD4, AFG3L2, FOSB, IHH, FICD, NCBP2AS2, SLC5A6, PXMP4, MTRFR, SPANXA1, CCM2, MIB1, PRICKLE1, RYBP, DRC1, NAT10, AHDC1
